nucleoside transmembrane transporter activity
Homo sapiens, Harmonizome dataset GO Molecular Function Annotations 2025

Catalysis of the transfer of a nucleoside, a nucleobase linked to either beta-D-ribofuranose (ribonucleoside) or 2-deoxy-beta-D-ribofuranose, (a deoxyribonucleotide) from one side of a membrane to the other. (Gene Ontology, GO_0005337)

Link: http://amigo.geneontology.org/amigo/term/GO:0005337
Set type: molecular function
Association: gene-molecular function associations from curated gene annotations
Measurement: association by literature curation

Genes (9):
- SLC22A1 (solute carrier family 22 member 1)
- SLC22A2 (solute carrier family 22 member 2)
- SLC28A1 (solute carrier family 28 member 1)
- SLC28A2 (solute carrier family 28 member 2)
- SLC28A3 (solute carrier family 28 member 3)
- SLC29A1 (solute carrier family 29 member 1 (Augustine blood group))
- SLC29A2 (solute carrier family 29 member 2)
- SLC29A3 (solute carrier family 29 member 3)
- SLC29A4 (solute carrier family 29 member 4)
